# YWHAZ

Organism: Homo sapiens
Source: Harmonizome dataset Hub Proteins Protein-Protein Interactions
Set type: hub protein
Association: protein-hub protein associations from aggregated protein-protein interaction data
Measurement: association by data aggregation

tyrosine 3-monooxygenase/tryptophan 5-monooxygenase activation protein, zeta. This gene product belongs to the 14-3-3 family of proteins which mediate signal transduction by binding to phosphoserine-containing proteins. This highly conserved protein family is found in both plants and mammals, and this protein is 99% identical to the mouse, rat and sheep orthologs. The encoded protein interacts with IRS1 protein, suggesting a role in regulating insulin sensitivity. Several transcript variants that differ in the 5' UTR but that encode the same protein have been identified for this gene. [provided by RefSeq, Oct 2008] (NCBI Entrez Gene Database, 7534)

Genes (477):
PRKD1, RPL31, PNMA1, IPO7, SIK1, ING1, TUBA1B, RALGPS2, PPP1CC, PRKCI, SYN2, SORBS2, ACTB, MAPK9, FKBP4, TRAP1, TSR1, KIF5B, PTPN3, YWHAH, WNK1, MAPT, TGFBR1, CDC25B, MYOF,
KLC4, CSE1L, AKAP13, FAM13B, MAP3K4, RPS6KA3, PRDX1, SRRM2, GABBR1, CALM1, IRAG2, PGAM1, NUMA1, PSMB3, MCM3, HDLBP, BSPRY, PTBP1, RTCB, HSPA5, CBL, LDHB, ZNF839, ADRA2B, ATP5F1B,
TUBB1, CCT2, ADRB3, PDC, TUBB, CYFIP2, RTRAF, RPL5, RPS3, PNMA2, TUBG1, WWTR1, MLF1, PGK1, SSB, HSPH1, SF3B3, MYH9, NFATC1, ATP5F1A, PDCD6, PCBP1, PABPC4, GPI, ARL6IP1,
NAPSA, PTPN13, TFRC, CTPS1, MVP, YAP1, MADD, HSPA1B, UCP3, PRKCZ, EGFR, PPFIBP1, ITGB4, MARK2, HNRNPC, APP, LGALS1, TH, TERT, RAD52, KLC1, MST1R, CIC, TSC2, BAD,
HSPA8, ESYT1, SLC27A2, EZR, DCAF7, RAP1GAP2, LIMK1, SYNPO, CCT7, TLN1, FOXO3, AHCY, RGS3, VCL, LMNB1, KIF1C, PPP1R3D, MAP2K5, PANK1, STK38, HSPA1L, CCT6A, EIF4G1, GABARAPL2, RUVBL1,
CPNE1, RPTOR, CALR, PRKCB, SPR, DDB1, HNRNPU, TP53BP2, CYFIP1, MAPK8, UCP2, DHX9, SF3B1, CEP126, RASAL3, YWHAB, HIVEP2, SCAMP2, KSR1, TSC1, MAPK13, ATL2, AKT1S1, GARS1, PFKP,
CSNK1E, HDAC7, ADAM23, TXN, MAP3K1, HSPA1A, HDAC5, PRKACB, GIGYF2, NUCLEOLIN, NME2, PRKCD, H2AC11, ADSS1, MAPKAPK2, ENO1, WTAP, FHOD1, MET, PRKCA, CLTC, ECHS1, MAP3K5, GP5, RIPOR2,
IQGAP1, HNF1A, ARAF, HNRNPH2, CCT4, VARS1, LYST, SIPA1L3, NR4A1, LDHA, SLC8A2, EPB41L1, SH3BP4, UPF1, SRGAP1, TRIM28, EPRS1, VIRMA, CCT3, TP53, MSL2, HUS1, WEE1, RPL10A, LMO7,
DDX3X, SPTBN1, ATXN1, SAMD4B, CAD, EEF1B2, CPAP, SRGAP2, KIAA0930, DCP1A, HECTD4, HAT1, RAP1GAP, SQSTM1, KIAA0232, MPHOSPH9, ANXA2, PARD6B, COPS4, ACSL4, PFN1, DSP, H2AX, SKIC8, PARD6G,
ADAM22, CTH, RPLP0, LANCL1, WWC1, RAI14, LCP2, PRKDC, DDX1, HNRNPF, NPM1, KIF23, CHAF1A, PDXK, EDC3, SRC, XPO1, TSFM, ADRA2C, PNN, CTNNB1, HNRNPK, GCN1, CCT8, MEF2C,
PRKACA, RIN1, CAND1, WWC2, CSF2RB, CDK16, ARRB1, KRT19, DISC1, PARD3, CDC5L, RACGAP1, H2BC18, HMGN1, PRKCE, EIF4E2, TK1, CEP170, SIK3, DFFA, ARHGEF2, GAPDH, APC, REM1, AKT1,
TRIM21, ASS1, EEF1A1, GSK3B, RRAD, REEP6, FLNA, GP1BB, PTOV1, TCP1, MAP3K2, PRIM2, TRRAP, TUBA1A, EIF3F, KLC2, SLAIN2, IL7R, MARK4, ZC3H13, MAP2K1, H4C1, HDAC9, RPL19, NDE1,
CDC25C, SNCA, WNK2, NUFIP1, RNPS1, RPS7, PSMD1, BLNK, PAK4, KCNK9, MAP3K6, EPB41L3, EIF3A, EPB41L2, MARK1, PNKP, GABARAP, PRMT5, MRPS27, AARS1, SUPT6H, RFC4, MPRIP, IKBKG, VCP,
CMPK1, TLK2, FOXO4, COPS5, HNRNPA1, ATL3, BCAR1, STK25, PSMD2, ITPRID2, RPL6, DENND4A, KCNK15, HSP90AB1, PANK2, KPNA1, RMDN3, GRIN2B, CFL1, WDR77, SIMC1, SET, RUVBL2, NCKAP1, CSNK1A1,
EEF2, BRAF, DYNC1H1, FOXO1, ADRA2A, NEDD4L, SMC5, NFATC4, TRA2B, TKT, AFDN, PDE3A, BCAP31, NOLC1, LARP1, IRS1, HRNR, CLIC4, CDK18, AANAT, PARD6A, PCM1, MAP3K3, VIM, SAMSN1,
ABL1, RAN, LIMA1, EIF4A3, TIMM50, CBLL1, IRS2, HSPB1, TJP2, GDI1, USP8, MYCBP2, MGMT, PGLYRP1, HSPA4, ANXA1, CRTC2, RAF1, MTOR, CDC25A, YWHAG, TNS1, SPTAN1, SSBP1, PAK1,
SYNPO2, ARHGEF16, PPIA, LARS1, LMNA, HSPD1, RAPGEF2, PIK3CA, CGNL1, DNMT1, TNFAIP3, HDAC4, IARS1, XRCC6, SLC2A4, MINK1, KPNB1, PABPN1, CKMT1A, IGF1R, RBL1, BCR, LRPPRC, SH3BP5L, YWHAE,
HSP90AA1, KRT18, TBXA2R, TNPO1, GABARAPL1, PIK3C2B, TPH1, DOCK7, TFCP2, INPP5A, ALDOA, CPS1, NUAK1, NFATC2, PKM, YWHAQ, RPLP2, HSPA9, CGN, YWHAZ, S100A6, CDK17, HNRNPL, FAM53C, TPD52L1,
IL9R, PRLR, SFN, FSCN1, FAN1, ACTN4, YBX1, TPD52, KLC3, MEPCE, FASN, KCNK3, MDM4, MARK3, NADK, RPS27A, EIF4A1, GP1BA, UBC, ARHGAP21, AHNAK, DCD, UBA1, P4HB, PFKFB2,
TBC1D4, TPI1

Link: http://www.ncbi.nlm.nih.gov/gene/7534
